Organism: Mus musculus
Source: Alliance of Genome Resources disease annotations
Evidence codes: IEA electronic annotation

Associated genes (1):
- Ttc29 (tetratricopeptide repeat domain 29): implicated via orthology, IEA based on TTC29 (Hsa)

Disease: spermatogenic failure 42
A spermatogenic failure characterized by multiple morphologic abnormalities of the flagella resulting in severly impaired sperm progressive motility and infertility that has material basis in homozygous or compound heterozygous mutation in the TTC29 gene on chromosome 4q31.22.
Identifier: DOID:0111923
Synonyms: SPGF42
Parent terms: is a autosomal recessive disease; is a spermatogenic failure
